melanosome localization (GO:0032400)
Mus musculus, miEAA, GO Annotations indirect mature

microRNAs (36):
- mmu-miR-1187
- mmu-miR-1191a
- mmu-miR-1198-5p
- mmu-miR-1298-5p
- mmu-miR-15a-5p
- mmu-miR-181a-5p
- mmu-miR-185-5p
- mmu-miR-291a-5p
- mmu-miR-291b-5p
- mmu-miR-297a-5p
- mmu-miR-297b-5p
- mmu-miR-297c-5p
- mmu-miR-3057-3p
- mmu-miR-3059-5p
- mmu-miR-3087-3p
- mmu-miR-3100-3p
- mmu-miR-3110-5p
- mmu-miR-340-5p
- mmu-miR-3470b
- mmu-miR-3473a
- mmu-miR-466a-5p
- mmu-miR-466d-5p
- mmu-miR-466e-5p
- mmu-miR-466i-5p
- mmu-miR-466k
- mmu-miR-466l-5p
- mmu-miR-466p-5p
- mmu-miR-511-3p
- mmu-miR-5125
- mmu-miR-542-3p
- mmu-miR-664-3p
- mmu-miR-741-3p
- mmu-miR-758-3p
- mmu-miR-804
- mmu-miR-882
- mmu-miR-9-5p
